ASH1L (Homo sapiens): relations recorded in curated interaction databases

ASH1L interacts with AGR2 (BioGRID) [PMID 30575818]; APP (IntAct) [PMID 31413325, 35914814]; ARPC1B (IntAct/BioGRID) [PMID 30021884]; BRD4 (BioGRID) [PMID 30554943]; BRPF3 (BioGRID) [PMID 31753913]; CDX1 (IntAct/BioGRID) [PMID 28514442, 33961781]; CIT (BioGRID) [PMID 31586073]; CLEC11A (BioGRID) [PMID 33961781]; CSNK2A2 (BioGRID) [PMID 35271311]; DCAF4 (BioGRID) [PMID 30945288]; DSCR9 (IntAct) [PMID 35914814]; EIF2B5 (BioGRID) [PMID 33961781]; EPHA1 (IntAct) [PMID 31413325]; FGFBP1 (BioGRID) [PMID 33961781]; FTL (BioGRID) [PMID 33961781]; GID8 (BioGRID) [PMID 33961781]; H2BC9 (IntAct/BioGRID) [PMID 30021884]; H3-3A (BioGRID) [PMID 17403666]; H3-3B (BioGRID) [PMID 17403666]; H3C1 (BioGRID) [PMID 17923682, 21239497]; H3C10 (BioGRID) [PMID 17923682, 21239497]; H3C11 (BioGRID) [PMID 17923682, 21239497]; H3C12 (BioGRID) [PMID 17923682, 21239497]; H3C2 (BioGRID) [PMID 17923682, 21239497]; H3C3 (BioGRID) [PMID 17923682, 21239497].
ASH1L interacts with H3C4 (BioGRID) [PMID 17923682, 21239497]; H3C6 (BioGRID) [PMID 17923682, 21239497]; H3C7 (BioGRID) [PMID 17923682, 21239497]; H3C8 (BioGRID) [PMID 17923682, 21239497]; HNRNPL (BioGRID) [PMID 28611215]; KDM5C (BioGRID) [PMID 33961781]; LURAP1 (BioGRID) [PMID 33961781]; MAGEA9 (BioGRID) [PMID 33961781]; MAGEA9B (BioGRID) [PMID 33961781]; MAGEB2 (BioGRID) [PMID 33961781]; MCC (BioGRID) [PMID 33961781]; MESD (IntAct/BioGRID) [PMID 30021884]; MORF4L1 (IntAct/BioGRID) [PMID 26186194, 28514442, 33961781]; MORF4L2 (IntAct/BioGRID) [PMID 28514442, 33961781]; NOP2 (BioGRID) [PMID 33961781]; NUP43 (BioGRID) [PMID 26912792]; NXF2 (IntAct/BioGRID) [PMID 28514442, 33961781]; NXF2B (IntAct/BioGRID) [PMID 28514442, 33961781]; OASL (BioGRID) [PMID 33961781]; OXTR (IntAct/BioGRID) [PMID 28298427]; PARD6A (IntAct/BioGRID) [PMID 26496610]; PIPSL (BioGRID) [PMID 33961781]; PLEC (IntAct/BioGRID) [PMID 30021884]; PNMA8A (BioGRID) [PMID 33961781]; PRNP (BioGRID) [PMID 36543142].
ASH1L interacts with RBBP4 (BioGRID) [PMID 33961781]; RHOB (BioGRID) [PMID 31871319]; RPL15 (BioGRID) [PMID 33961781]; RPL23A (BioGRID) [PMID 33961781]; RPL28 (BioGRID) [PMID 33961781]; SIKE1 (IntAct/BioGRID) [PMID 26496610]; SMAD7 (BIND/IntAct/BioGRID/HPRD) [PMID 15231748]; THAP7 (IntAct/BioGRID) [PMID 26186194, 28514442, 33961781]; VIRMA (BioGRID) [PMID 29507755]; VPS26C (IntAct) [PMID 35914814].